ANTIOXIDANT
Homo sapiens, DGIdb

Targets (21):
- ACO1 (aconitase 1): NCI
- BDNF (brain derived neurotrophic factor): NCI
- BIRC5 (baculoviral IAP repeat containing 5): NCI
- DDIT3 (DNA damage inducible transcript 3): NCI
- DIABLO (diablo IAP-binding mitochondrial protein): NCI
- GCLC (glutamate-cysteine ligase catalytic subunit): NCI
- GCLM (glutamate-cysteine ligase modifier subunit): NCI
- HMOX2 (heme oxygenase 2): NCI
- MDH2 (malate dehydrogenase 2): NCI
- MGMT (O-6-methylguanine-DNA methyltransferase): NCI
- PDHX (pyruvate dehydrogenase complex component X): NCI
- PLAU (plasminogen activator, urokinase): NCI
- PRDX1 (peroxiredoxin 1): NCI
- PRKAB1 (protein kinase AMP-activated non-catalytic subunit beta 1): NCI
- PTPRC (protein tyrosine phosphatase receptor type C): NCI
- SOD2 (superoxide dismutase 2): NCI
- TGFB1 (transforming growth factor beta 1): NCI
- THRSP (thyroid hormone responsive): NCI
- TP73 (tumor protein p73): NCI
- UCP2 (uncoupling protein 2): NCI
- VDR (vitamin D receptor): NCI
